Gene set: Congenital exomphalos
Species: Homo sapiens
Database: Enrichr library DisGeNET
Set type: genes associated with a disease
Resource: https://www.disgenet.org

Genes (11):
IGF2, SLC32A1, LRP1, SDS, PCSK5, CHRNA7, CDKN1C, ICR1, AFP, GDF11, IH
